Gene set: MP:0008883 abnormal enterocyte proliferation
Species: Mus musculus
Database: Enrichr library MGI Mammalian Phenotype 2017
Set type: genes associated with a phenotype

Genes (21):
- Adam17 (a disintegrin and metallopeptidase domain 17)
- Apc (APC, WNT signaling pathway regulator)
- B3gnt6 (UDP-GlcNAc:betaGal beta-1,3-N-acetylglucosaminyltransferase 6)
- Cldn15 (claudin 15)
- Epcam (epithelial cell adhesion molecule)
- Esr2 (estrogen receptor 2 (beta))
- Fads1 (fatty acid desaturase 1)
- Guca2a (guanylate cyclase activator 2a (guanylin))
- Hprt1 (hypoxanthine phosphoribosyltransferase 1)
- Itgb4 (integrin beta 4)
- Map3k8 (mitogen-activated protein kinase kinase kinase 8)
- Muc2 (mucin 2)
- Nlrp6 (NLR family, pyrin domain containing 6)
- Myc (Myc proto-oncogene, bHLH transcription factor)
- Nrip1 (nuclear receptor interacting protein 1)
- Sav1 (salvador family WW domain containing 1)
- Tcf7l2 (transcription factor 7 like 2, T cell specific, HMG box)
- Terc (telomerase RNA component)
- Tlr4 (toll-like receptor 4)
- Tmpo (thymopoietin)
- Vipr1 (vasoactive intestinal peptide receptor 1)
